Transcription factor: FOXO1 (forkhead box O1)
Species: Homo sapiens
Database: ChEA3 tissue library, hematopoietic
Content: genes co-expressed with the factor in samples of this tissue

Co-expressed genes (300):
FOXO1B, RP11-378J18.6, CTD-2593A12.3, CRYBB1, ARSI, PHB1P5, NACAP6, TRGV4, RP11-46A10.6, PHB1P6, AC004893.10, RP11-17P16.2, LCN10, RP11-447G11.1, ABCA1, FHIT, MAST3, PPP4R1L, RP11-157L3.11, RP11-334A14.2, USP9YP28, RP11-326C3.16, ADNP2, RPS6P12, OXLD1,
SLC37A3, MED23, OPALIN, FBXO8, AP5S1, DUS4L, ANKRD6, VEZT, AC005776.1, ATPAF1, MDM4, HNRNPH1, TP53INP1, RBMX2P1, HS1BP3, SV2C, DNAJC5B, UBE2W, PLPP7, GNL3LP1, HLA-DPB1, HEATR5B, PPIAP23, RP1-72A23.1, CTD-2349P21.1,
SPMIP7, TRIM7, ETF1P2, RP11-101P17.15, AKAP12, THUMPD1, NDUFB5, RPSAP21, CD19, ZGRF1, RP11-44F14.4, JADE2, RP11-45J1.1, VPREB3, LRCH3, NCOA6, SEMA6A, HIGD1AP1, KATNAL1, SOBP, LRIG1, NDUFB4P4, OFD1P3Y, CTC-352P4.1, RP11-265D19.6,
SULF2, OFD1, WDR82P2, GRK5, PRPF18, TEX29, LONRF2, DEFA11P, SSBP2, RP11-364L4.1, MAP3K9, SRSF10P1, AC005040.3, FLJ42102, OFD1P4Y, HLA-DRA, BORCS8-MEF2B, OVGP1, ERG, KCNC2, ZNF101, ENTPD4, FNTAP2, KRR1P1, EDEM1,
ESRRAP2, COX7CP1, ARHGEF4, CAGE1, IST1, MED14P1, ACSF2, CLMN, ANKRD30BP2, RB1CC1, MLH3, RP1-288M22.1, ZNF570, RCBTB2, APOC1P1, XBP1P1, CT47B1, ADRB3, MTERF4, SRPK2P1, RP1-223H12.5, GSPT2, CFL1P7, WDR36, NSMAF,
RP11-396C23.3, DAGLB, SETP16, UBA52P7, EEF1A1P31, USP17L7, RMND5B, ZDHHC21, RP11-573C10.1, TRPV3, TNRC6C, RP13-347D8.7, RP11-457D20.2, EDA2R, RP1-321E8.4, RLIMP1, ZRSR2, C9orf85, KCNK10, SNAPC1, TMCO5A, MTCYBP21, ZNF260, HMGB1P39, CHRNA7,
RNF180, ZDHHC8BP, HAP1, IQANK1, KRT15, ARID5B, CCDC27, RP11-473P24.2, BPIFA4P, RTCA, NR3C2, RP4-785G19.2, RPSAP5, GRAMD2A, RANBP6, SLC28A2, CD74, RP11-1109M24.14, CTD-2542C24.3, CA6, CHCHD2P3, RP1-76C18.1, SLC1A2, SAMD5, TIGD7,
CEP120, COL27A1, RIOX1, RP11-409K20.7, RP11-248C1.3, FAM111A, MMEL1, RP11-100G15.12, CYCSP19, IPMK, SIM2, AC024560.3, TAC4, FGD5P1, LEP, RP11-15B24.3, ERP27, EIF2AK3, ONECUT3, PRXL2B, ZFTRAF1, SAP18P2, NPFFR1, RP11-274B21.12, ARPP21,
HNF1A, PAEP, HTR1B, RP11-77H9.1, ATP1B4, APOA2, ARIH1, DRAXIN, DBP, SLC1A6, TBCCD1, AC104389.32, ZNF843, BNIP3P37, ZNF567, CDH12, NEIL1, GPR137C, NRIP2, RIPPLY3, TRAPPC4, WTAP, HMHB1, IGHD, HNRNPA1P3,
RP11-480I12.9, PRM3, RP11-173M1.5, SYDE2, AOX2P, LIN37, MFN1, NPPC, ASB18, SPTLC1, ZNF969P, SPAG11B, ANKRD10, PPP3CA, SYP, TOP2B, TMC7, PLA2G4C, ORMDL1, ADAM29, CERS4, PRORSD1P, BUD13P1, USP9YP14, CLDN4,
CYCSP20, VPREB1, RP11-927P21.11, TRAF6, SLC35D1, LAMB4, RPL6P30, FAM25A, CD22, TAS2R31, RPL7AP69, ATOSA, KY, GGT6, PLXNA3, SH2D4B, EEF1A1P9, TAPT1, DNAL1, OR2AT1P, REEP5, ENTPD3, AL132640.1, IGHV3-22, IGHVII-74-1,
KCNC4, RBM7, TRIM54, KIF25, SLC36A3, PDCD5P2, ZNF253, PRKN, NDUFAF6, MAPK13, SLC25A6P4, PCDHB11, ZNF283, RP11-734C14.2, FBLIM1, TFAP4, LRRC56, YWHAQP5, GPX2, RP11-100N21.1, CNOT6L, RNF113A, CRIM1, SSTR2, AC016712.1
